Gene set: negative regulation of homotypic cell-cell adhesion
Species: Homo sapiens
Database: Harmonizome dataset GO Biological Process Annotations
Description: Any process that stops, prevents, or reduces the frequency, rate, or extent of homotypic cell-cell adhesion. (Gene Ontology, GO_0034111)
Link: http://amigo.geneontology.org/amigo/term/GO:0034111
Set type: biological process
Association: gene-biological process associations from curated gene annotations
Measurement: association by literature curation

Genes (80):
- BTLA (B and T lymphocyte associated)
- IL20RB (interleukin 20 receptor subunit beta)
- IL4R (interleukin 4 receptor)
- LAG3 (lymphocyte activating 3)
- IFNL1 (interferon lambda 1)
- JAK3 (Janus kinase 3)
- XCL1 (X-C motif chemokine ligand 1)
- CD300A (CD300a molecule)
- PAWR (pro-apoptotic WT1 regulator)
- IHH (Indian hedgehog signaling molecule)
- PRKCD (protein kinase C delta)
- NRARP (NOTCH regulated ankyrin repeat protein)
- DLG1 (discs large MAGUK scaffold protein 1)
- ERBB2 (erb-b2 receptor tyrosine kinase 2)
- TNFSF4 (TNF superfamily member 4)
- IDO1 (indoleamine 2,3-dioxygenase 1)
- IL2RA (interleukin 2 receptor subunit alpha)
- ADAMTS18 (ADAM metallopeptidase with thrombospondin type 1 motif 18)
- BTN2A2 (butyrophilin subfamily 2 member A2)
- NFKBID (NFKB inhibitor delta)
- ZC3H8 (zinc finger CCCH-type containing 8)
- SOCS6 (suppressor of cytokine signaling 6)
- TGFB1 (transforming growth factor beta 1)
- CBLB (Cbl proto-oncogene B)
- LILRB1 (leukocyte immunoglobulin like receptor B1)
- MAP2K1 (mitogen-activated protein kinase kinase 1)
- SOCS5 (suppressor of cytokine signaling 5)
- PTPN6 (protein tyrosine phosphatase non-receptor type 6)
- HLA-G (major histocompatibility complex, class I, G)
- VSIR (V-set immunoregulatory receptor)
- GLMN (glomulin)
- IL10 (interleukin 10)
- PRNP (prion protein (Kanno blood group))
- TNFRSF21 (TNF receptor superfamily member 21)
- BCL6 (BCL6 transcription repressor)
- IRF1 (interferon regulatory factor 1)
- SCGB1A1 (secretoglobin family 1A member 1)
- PTPN22 (protein tyrosine phosphatase non-receptor type 22)
- LRRC32 (leucine rich repeat containing 32)
- C1QTNF1 (C1q and TNF related 1)
- IFNA2 (interferon alpha 2)
- PDE5A (phosphodiesterase 5A)
- HLX (H2.0 like homeobox)
- CEBPB (CCAAT enhancer binding protein beta)
- BMP4 (bone morphogenetic protein 4)
- LGALS3 (galectin 3)
- PRKG1 (protein kinase cGMP-dependent 1)
- DTX1 (deltex E3 ubiquitin ligase 1)
- ALOX12 (arachidonate 12-lipoxygenase, 12S type)
- CD274 (CD274 molecule)
- CYLD (CYLD lysine 63 deubiquitinase)
- IFNB1 (interferon beta 1)
- ZNF703 (zinc finger protein 703)
- TIPE2 (TNF alpha induced protein 8 like 2)
- VSIG4 (V-set and immunoglobulin domain containing 4)
- IL4 (interleukin 4)
- FOXP3 (forkhead box P3)
- UBASH3B (ubiquitin associated and SH3 domain containing B)
- PELI1 (pellino E3 ubiquitin protein ligase 1)
- NDFIP1 (Nedd4 family interacting protein 1)
- SERPINE2 (serpin family E member 2)
- CD74 (CD74 molecule)
- LAX1 (lymphocyte transmembrane adaptor 1)
- CCM2L (CCM2 like scaffold protein)
- FOXJ1 (forkhead box J1)
- CTLA4 (cytotoxic T-lymphocyte associated protein 4)
- SFTPD (surfactant protein D)
- CD276 (CD276 molecule)
- PDCD1LG2 (programmed cell death 1 ligand 2)
- SHH (sonic hedgehog signaling molecule)
- ITCH (itchy E3 ubiquitin protein ligase)
- PTPN2 (protein tyrosine phosphatase non-receptor type 2)
- PAG1 (phosphoprotein membrane anchor with glycosphingolipid microdomains 1)
- GLI3 (GLI family zinc finger 3)
- TNFRSF14 (TNF receptor superfamily member 14)
- TIGIT (T cell immunoreceptor with Ig and ITIM domains)
- CASP3 (caspase 3)
- VTCN1 (V-set domain containing T cell activation inhibitor 1)
- DUSP3 (dual specificity phosphatase 3)
- RC3H1 (ring finger and CCCH-type domains 1)
